# mitochondrial complex III deficiency nuclear type 2

Organism: Homo sapiens
Source: Alliance of Genome Resources disease annotations
Evidence codes: IAGP association of genotype and phenotype; IEA electronic annotation

A mitochondrial metabolism disease characterized by motor disability, with ataxia, apraxia, dystonia, and dysarthria, associated with necrotic lesions throughout the brain and has material basis in mutation in the TTC19 gene on chromosome 17. It has an autosomal recessive inheritance pattern.

Associated genes (1):
- TTC19 (tetratricopeptide repeat domain 19): implicated via orthology, IEA based on Ttc19 (Dme) | implicated, IAGP

Identifier: DOID:0060351
Synonyms: MC3DN2
Parent terms: is a mitochondrial complex III deficiency
